Organism: Homo sapiens
Source: Harmonizome dataset GO Biological Process Annotations 2023
Set type: biological process
Association: gene-biological process associations from curated gene annotations
Measurement: association by literature curation

Genes (82):
- ABL1 (ABL proto-oncogene 1, non-receptor tyrosine kinase)
- ABL2 (ABL proto-oncogene 2, non-receptor tyrosine kinase)
- ADPRH (ADP-ribosylarginine hydrolase)
- AKT2 (AKT serine/threonine kinase 2)
- ARAF (A-Raf proto-oncogene, serine/threonine kinase)
- B4GALT7 (beta-1,4-galactosyltransferase 7)
- C20orf173 (chromosome 20 open reading frame 173)
- CDC34 (cell division cycle 34, ubiquitin conjugating enzyme)
- CDKL3 (cyclin dependent kinase like 3)
- CHRM3 (cholinergic receptor muscarinic 3)
- CPE (carboxypeptidase E)
- CSNK1G3 (casein kinase 1 gamma 3)
- DUSP12 (dual specificity phosphatase 12)
- ERO1A (endoplasmic reticulum oxidoreductase 1 alpha)
- FBXL2 (F-box and leucine rich repeat protein 2)
- FBXO11 (F-box protein 11)
- FBXO2 (F-box protein 2)
- FBXO22 (F-box protein 22)
- FBXW2 (F-box and WD repeat domain containing 2)
- GGCX (gamma-glutamyl carboxylase)
- GNMT (glycine N-methyltransferase)
- ICMT (isoprenylcysteine carboxyl methyltransferase)
- LCMT1 (leucine carboxyl methyltransferase 1)
- LIPT1 (lipoyltransferase 1)
- LOX (lysyl oxidase)
- LOXL2 (lysyl oxidase like 2)
- MAN2B1 (mannosidase alpha class 2B member 1)
- MANBA (mannosidase beta)
- MCRS1 (microspherule protein 1)
- MMP15 (matrix metallopeptidase 15)
- MSRA (methionine sulfoxide reductase A)
- NAGPA (N-acetylglucosamine-1-phosphodiester alpha-N-acetylglucosaminidase)
- NEDD8 (NEDD8 ubiquitin like modifier)
- NTAQ1 (N-terminal glutamine amidase 1)
- PADI4 (peptidyl arginine deiminase 4)
- PARN (poly(A)-specific ribonuclease)
- PARP1 (poly(ADP-ribose) polymerase 1)
- PARP4 (poly(ADP-ribose) polymerase family member 4)
- PHEX (phosphate regulating endopeptidase X-linked)
- PHKA2 (phosphorylase kinase regulatory subunit alpha 2)
- PIGH (phosphatidylinositol glycan anchor biosynthesis class H)
- PLAT (plasminogen activator, tissue type)
- PLOD2 (procollagen-lysine,2-oxoglutarate 5-dioxygenase 2)
- PPP4R2 (protein phosphatase 4 regulatory subunit 2)
- PRKDC (protein kinase, DNA-activated, catalytic subunit)
- PRMT6 (protein arginine methyltransferase 6)
- QPCT (glutaminyl-peptide cyclotransferase)
- RABGGTA (Rab geranylgeranyltransferase subunit alpha)
- RABGGTB (Rab geranylgeranyltransferase subunit beta)
- RIPK3 (receptor interacting serine/threonine kinase 3)
- RNF2 (ring finger protein 2)
- RPN2 (ribophorin II)
- SEPHS1 (selenophosphate synthetase 1)
- SERP1 (stress associated endoplasmic reticulum protein 1)
- SLC35A1 (solute carrier family 35 member A1)
- ST3GAL1 (ST3 beta-galactoside alpha-2,3-sialyltransferase 1)
- ST3GAL2 (ST3 beta-galactoside alpha-2,3-sialyltransferase 2)
- ST3GAL4 (ST3 beta-galactoside alpha-2,3-sialyltransferase 4)
- ST3GAL6 (ST3 beta-galactoside alpha-2,3-sialyltransferase 6)
- ST6GAL1 (ST6 beta-galactoside alpha-2,6-sialyltransferase 1)
- ST6GAL2 (ST6 beta-galactoside alpha-2,6-sialyltransferase 2)
- ST8SIA2 (ST8 alpha-N-acetyl-neuraminide alpha-2,8-sialyltransferase 2)
- ST8SIA4 (ST8 alpha-N-acetyl-neuraminide alpha-2,8-sialyltransferase 4)
- STK38 (serine/threonine kinase 38)
- TGM1 (transglutaminase 1)
- TGM3 (transglutaminase 3)
- TGM5 (transglutaminase 5)
- UBA3 (ubiquitin like modifier activating enzyme 3)
- UBA52 (ubiquitin A-52 residue ribosomal protein fusion product 1)
- UBA7 (ubiquitin like modifier activating enzyme 7)
- UBE2D2 (ubiquitin conjugating enzyme E2 D2)
- UBE2D3 (ubiquitin conjugating enzyme E2 D3)
- UBE2I (ubiquitin conjugating enzyme E2 I)
- UBE2L3 (ubiquitin conjugating enzyme E2 L3)
- UBE2L6 (ubiquitin conjugating enzyme E2 L6)
- UBE2M (ubiquitin conjugating enzyme E2 M)
- UBE2S (ubiquitin conjugating enzyme E2 S)
- UBL4A (ubiquitin like 4A)
- USP25 (ubiquitin specific peptidase 25)
- USP6 (ubiquitin specific peptidase 6)
- WWP2 (WW domain containing E3 ubiquitin protein ligase 2)
- YES1 (YES proto-oncogene 1, Src family tyrosine kinase)

Set: macromolecule modification
The covalent alteration of one or more monomeric units in a polypeptide, polynucleotide, polysaccharide, or other biological macromolecule, resulting in a change in its properties. (Gene Ontology, GO_0043412)
Link: http://amigo.geneontology.org/amigo/term/GO_0043412
